Gene set: PMC6017063 F1
Species: Homo sapiens
Database: Enrichr library PFOCR Pathways 2023
Study: PMC6017063
Set type: genes read from a pathway figure of a published paper
Resource: https://pfocr.wikipathways.org/

Genes (9):
- NOTCH3 (notch receptor 3)
- NOTCH4 (notch receptor 4)
- DLL1 (delta like canonical Notch ligand 1)
- JAG2 (jagged canonical Notch ligand 2)
- JAG1 (jagged canonical Notch ligand 1)
- DLL3 (delta like canonical Notch ligand 3)
- NOTCH2 (notch receptor 2)
- NOTCH1 (notch receptor 1)
- DLL4 (delta like canonical Notch ligand 4)
